Organism: Homo sapiens
Source: miEAA, NPInter mature

microRNAs (12):
hsa-miR-130a-3p hsa-miR-154-3p hsa-miR-155-3p hsa-miR-190a-5p hsa-miR-190b-5p hsa-miR-199a-5p hsa-miR-199b-5p hsa-miR-361-3p hsa-miR-365a-3p hsa-miR-365b-3p hsa-miR-409-5p hsa-miR-532-3p

microRNA set: RP11-13N13.2
